# Laron syndrome

Organism: Homo sapiens
Source: Rat Genome Database disease ontology annotations
Evidence codes: EXP inferred from experiment; IAGP association of genotype and phenotype; IEP expression pattern; ISO sequence orthology; ISS sequence or structural similarity

A syndrome characterized by marked short stature with normal or high serum growth hormone and low serum insulin-like growth factor-1 levels that has material basis in homozygous or compound heterozygous mutation in GHR on chromosome 5p13-p12.

Genes annotated directly (2):
- GHR (growth hormone receptor): EXP from CTD; IAGP from ClinVar; IAGP from OMIM; 25 more
- IGF1 (insulin like growth factor 1): IEP PMID:21054577

Identifier: DOID:9521
Synonyms: GROWTH HORMONE INSENSITIVITY SYNDROME; growth hormone receptor defect; Growth Hormone Receptor Deficiency; Laron Dwarfism; Laron Type Dwarfism I; Laron-type isolated somatotropin defect
Parent terms: is a autosomal recessive disease; is a syndrome; is a Dwarfism
